Organism: Drosophila melanogaster
Source: ChIP-Atlas target genes
Method: ChIP-seq peaks within 1 kb of the transcription start site, averaged over public experiments; at most 1,000 genes are listed

Genes ranked by mean peak score (1000):
CG5674, alph, CG31041, toc, Mpcp2, CG43246, unc-5, nemy, RpS30, CG14903, CG31928, Ogdh, Abl, Rab26, Pc, CG9304, Spn28Db, CycB, stl, CG9902, Top2, CG10026, Meltrin, CG3548, ATPsynF,
Wdr62, CG4502, smash, CG13096, nxf4, p23, N, TER94, Oatp30B, MCU, PhKgamma, Rsbp15, CG4860, Pomp, CG42788, Sar1, Fuca, CG11714, CG10565, mRpL13, CG10602, EDTP, udd, Cul4, mtd,
CG2224, CDase, CG4293, Appl, Zip99C, CG34133, RpL30, CG13306, CG12163, heph, CG2003, CG8306, CG13912, eIF4G2, CG33111, PRL-1, Acsl, RabGGTa, aux, CG31516, smg, CG5087, Claspin, Tim17b1, EndoGI,
lectin-22C, Su(dx), mad2, Npc2b, Lac, Lk6, Galphai, CG4612, Brca2, CG2924, CG9515, sra, Bin1, Rlip, PolA2, CG31064, CG5510, Roe1, Nadk1b, Pi3K68D, Actn3, NSD, BOD1, Rubicon, CG6073,
Ugt316A1, Sfxn2, CG42662, inc, CG14795, Imp, CG13430, BORCS7, FAM21, CG11180, Asator, grn, dod, mRpL47, Kdm3, CG8176, CG12986, Nf-YB, CG10462, Sirt2, CG4360, Snx27, CG9175, IM18, Eglp1,
CG43209, CG10332, CG9776, CG14645, Lnk, Pif1, CG31776, CG11964, CG34130, Syt14, CG9795, CG11815, acs, Usp1, Tsp96F, SppL, bun, timeout, CG34308, eIF4E6, CG1951, grp, Regnase-1, Reph, NAT1,
squ, Capr, Cep97, UQCR-Q, zip, uzip, CG43658, mrj, gudu, CG5149, Nipsnap, CG11030, nuf, osa, CG7798, hts, CalpA, mRF1, CG9426, Scm, Dh44, fal, Ubr1, Eh, jet,
eIF2gamma, Su(var)3-9, Set, msl-3, BBS1, Sec24CD, CG3638, CG1607, CG30389, kug, nan, Act42A, ci, CG13896, kz, fs(1)K10, Cubn2, CG14130, botv, CG15117, CG10561, fy, emb, Cyfip, Nup75,
MED9, Fkbp39, CG42518, Jon25Biii, Cont, ave, Rpn6, pod1, C3G, Hacl, Syx16, CG11737, Gp150, pk, Tgi, sba, Ptpmeg2, Or67b, Cyp40, CG31141, ck, CG33679, Creld, ND-B14.5A, cyp33,
CG34194, RpL37A, CG6325, nod, mthl14, E(bx), CG15025, Mapmodulin, Atx2, Zdhhc8, BCL7-like, Kyat, Tfb5, Rtnl1, CG31917, CG42560, CG42559, Socs36E, CG17681, stmA, HERC2, Men-b, CG6051, Abp1, Pym,
PolA1, pan, Hacd2, pico, Nup205, Pfdn5, CG12391, Vps16A, TrpRS, jagn, CG33465, woc, Atxn7, Exn, Rab2, Mob4, hppy, RfC3, mTTF, Smg5, eIF2A, Snp, CG13501, Rab30, Caper,
dlp, RecQ5, CSN6, alpha4GT1, Prp40, nub, alt, Pka-R1, CG7655, Dpm3, cnn, Golgin97, CG34054, L, Ehbp1, Sln, S2P, CG43190, c12.2, c12.1, Ent1, CG6791, Ythdc1, CG14657, CG12010,
CAHbeta, RhoGAP19D, ClC-c, CG5235, CG1812, Mbs, Diap1, sina, CG2321, CG2006, Ance, CG31909, gny, CG5902, CG13603, CG15517, CG6761, CG16711, eIF3f1, betaTub60D, Tmtc3, Vha68-2, nrv2, RhoGAPp190, CG31021,
CG2246, CG42680, CG31637, UQCR-14, RpS29, Ctr9, Nt5a, Secp43, ND-B8, Sirt4, CG4119, CG3618, homer, Liprin-alpha, dock, CG3862, rump, prg, CG6621, cmet, Agpat2, g, Zmynd8, RpL23, CG13531,
CG15073, CG4622, CG11413, Cisd2, Brd8, mago, RpS15, CG4927, dmpd, cno, cana, CG33453, cib, Vps35, IntS8, Tfb1, CG43844, Pcyt1, Letm1, CG32313, CG10177, Or9a, Neb-cGP, Sap-r, Yip1d1,
CG5555, myd, CG3407, Rop, Ras64B, Ube3a, Sgt1, CG7600, CG15536, CG7692, Orc4, CG12849, ome, Rpt6, trbd, dmt, P5cr-2, CG5823, ro, T48, CG32267, CG14971, Pxt, Rpn10, Ir60b,
Nrg, Paip2, MED14, CG42806, Atox1, Alg9, CG30428, ScsbetaA, a6, Arc2, pyd, Tsp42Ee, Tsp42Ed, mam, SmE, CG34132, Irk3, lost, CG9853, Polr1E, Rme-8, Sxl, SP, lilli, NTPase,
foi, GstO1, Vps45, CG9393, 18w, rho-7, CG8298, Dim1, ref(2)P, Ilk, Trmt112, Pde11, CG15160, CG42324, GstS1, pic, ncm, Pax, dbr, CG32280, Asciz, PRAS40, CG43121, Mhcl, Akt,
MED25, Hs6st, Dlg5, CG4970, alphaTub84B, Tailor, vib, CG31678, CG30020, Tomosyn, grsm, Spc25, Ccdc85, Fign, CG8837, Src64B, HDAC1, nmo, Pop4, Map205, CG7966, CG9135, CG7326, Dora, RpS28a,
Mgat2, CG4627, Axn, AQP, omd, flfl, CG3335, Rtf1, Ziz, Obp28a, IKKepsilon, Rrp46, Irp-1B, CG32486, Sfmbt, CG5439, CG43925, Eaf, snf, Cdk7, fmt, CG7376, Cul1, CG12159, da,
vig, l(1)10Bb, Gapvd1, Tlk, Rala, CG7011, Psa, Roc2, Buffy, CycA, PAN3, RN-tre, Galphaq, CG45086, CG32772, slim, Ttd14, Su(H), CIAPIN1, smo, CG17078, Scsalpha1, elB, RpL24-like, CG5276,
Hip1, Mef2, slo, Ppox, CG2082, Gdap2, nej, TAF1C-like, MESK2, Cep135, CG6429, CG6421, ND-B14.5B, CG7914, CG14194, Orai, ssh, Nmnat, dor, hfp, SNF4Agamma, CG34458, Klp98A, CheA56a, CG30122,
Rrp42, Prosbeta1, RpL7, Ripalpha, sp3, Bre1, Sbf, yrt, Naa30A, CG11409, mRpL11, HtrA2, eIF3b, Patronin, Nedd8, CG6479, Osbp, wapl, CG4853, csw, stx, ras, milt, Vps29, Tfb4,
Caf1-55, CG31344, Trx2, ball, His2Av, Pfrx, tok, CG11178, CG5114, Septin1, kibra, CG5877, eRF1, Pep, Spec2, RpL13A, Dph4, a10, Fit2, CG3626, Upf2, CG1571, Tpr2, blp, CG5478,
ytr, Gga, SelT, Vha55, Snx3, chn, Rab3-GAP, eIF6, Mfe2, CG32196, Cdc14, eIF3a, CG1074, Rae1, FBXO11, spin, Dpit47, Adf1, Rbbp5, Nup50, Asap, Crtc, Unr, l(2)34Fd, Rab14,
Ptp61F, 312, mnb, CG6788, 14-3-3zeta, CG33502, CG32857, CG32500, phtf, CG7945, CG33986, mge, CG13551, CG13692, CG11885, vap, CG12698, Phm, Pask, RpS21, klar, Tmhs, Aprt, Npl4, spirit,
CG12065, Keap1, CG13085, Alp12, Trpml, CG42638, CG13630, CG12054, ATPsynC, Hira, SCCRO4, RpL36A, Megf8, Hsp110, CG12713, CG6724, rux, Vrp1, MCTS1, hop, Tim8, endos, CG6650, Cdk2, mei-S332,
bam, Pat1, CG2852, VhaPPA1-1, dre4, sktl, Galphas, chico, Cortactin, AnxB9, CG30195, G9a, CG3038, pasi2, CG17127, Aduk, NFAT, Cul5, Bicra, Rbf2, Chpf, CG32856, kuk, Pex23, Zasp52,
Orc5, Arpc1, CycT, CG9030, CG3308, AGO2, CG42340, CG3918, CG2691, ctrip, Doa, cyc, Phb1, Mob2, Gnf1, Gug, CG6983, fab1, CG33981, cpa, Sirup, CG7227, l(2)gd1, Reps, tef,
Ns3, htk, Lk, CG34039, Rpt5, RanBP3, Pfk, CG31106, Saysd1, AIMP3, DUBAI, Taf10b, Taf10, Socs16D, Set2, CG1998, CG8617, CG17834, eIF1A, Vps39, pzg, CG12974, Hers, Cipc, Usp7,
THADA, bug, Diap2, drongo, mud, CG2162, CG4610, wts, dj-1beta, Atpalpha, CG2812, CG11828, psq, Utx, P5CDh1, CG14563, Pp1alpha-96A, CSN3, CG11456, Ntf-2, gro, CG7115, Tmem18, Dyb, shg,
CkIalpha, Myo31DF, CG6094, galla-1, exu, Rbfox1, ND-15, shot, roq, CG42336, Bx, bel, RpL41, NaCP60E, shi, CG12818, Bruce, mRpL4, CG4440, rdgBbeta, Np, RanBPM, Pldn, CG14135, Rcc1,
CG7126, tej, CG14414, snRNP-U1-70K, lmgB, lmgA, RpL7-like, JhI-21, CG34164, Fnta, l(1)G0289, Ptp10D, HisRS, CG6470, Syb, px, CG8635, cindr, ScpX, CG17597, OstDelta, CG14488, CG6845, pbl, CG8281,
CG4364, CG3156, CG18273, MEP-1, DCP2, unk, Pten, Cdc6, CG4839, CG4238, CG17230, Sin3A, Amph, QIL1, tou, Snx6, ifc, mRpL42, PIG-N, pdgy, Ccm3, CG6136, xit, Nf-YC, CG2794,
uncNacbeta, Arms, ast, S, vsg, SH3PX1, Prx2, mRpL48, CG17660, ewg, CG3777, lap, CG10055, Phs, BORCS6, PIG-Wb, Gk2, Srrm1, frtz, Oatp74D, CG6333, Unc-115a, CG14220, RIOK2, GlnRS,
Tet, CG7101, su(w[a]), oc, CG42724, InR, Pak, RhoGEF3, bsf, PPP4R2r, Ntf-2r, CG5721, CG2887, tun, CG8249, Taf1, mEFTs, Dhc36C, CG10232, STUB1, CrebB, Mks1, mdu, RpS2, RpS11,
CG9801, Nasp, CG11263, MED28, CG4553, Kr-h2, Spn, bdg, alc, norpA, mRpL33, Usp10, Mms19, Kat60, Hph, ASPP, Rab21, Coa7, Srp14, EloB, CG5653, CG5021, RpL32, CG7943, stc,
Gbeta13F, fs(1)Yb, CG2701, Hsp68, CG33203, RpS12, Adk2, RhoU, Naxe, CG30338, CG1902, CG10494, Mtp, Fib, CG3085, CG4554, Atg14, trsn, Trc8, Pef, Tpst, CG46311, Nup358, CG3253, wuho,
Top3beta, nopo, CG5726, CG1636, CG15343, fwd, Syx17, CG10286, mamo, Sgt, BicD, Spps, CG13609, Atf-2, Sf3a1, Irc, TM9SF4, ATPsynE, CG6966, CG6230, for, TfIIEalpha, pst, mip120, Sec63,
Ubc6, CG9154, Syp, CG8613, CG9171, bbc, Unc-76, CG16903, sky, dbo, lace, MESR6, Tsp39D, Hus1-like, Gmppb, mys, fs(1)h, CG8788, CG44286, CG4049, Dus1, alphaTub84D, RpL18A, MESR4, UbcE2M

Factor: msl-1 (male-specific lethal 1)
